GO term: regulation of vesicle-mediated transport
Species: Arabidopsis thaliana
Database: Gene Ontology annotations
Description: Any process that modulates the rate, frequency, or extent of vesicle-mediated transport, the directed movement of substances, either within a vesicle or in the vesicle membrane, into, out of or within a cell.
Identifier: GO:0060627
Parent terms: is a regulation of cellular process; is a regulation of transport
Regulates: regulates vesicle-mediated transport
Child terms with annotated genes: regulation of exocytosis (5); regulation of vesicle fusion (2); regulation of receptor-mediated endocytosis (6); regulation of early endosome to late endosome transport (2); regulation of endocytic recycling (2)
Aspect: biological process
Evidence codes: IDA direct assay

Genes annotated directly (2):
- RABA1b (RAB GTPase homolog A1B): involved in, IDA PMID:22974509
- PLDP2 (phospholipase D P2): acts upstream of or within, IDA PMID:17259265

Further genes annotated to more specific terms (15):
AT1G16860, AT1G21660, AT1G78880, AT2G01900, AT4G12770, AT4G12780, AT4G36520, AT5G18525, ATMIN7, AUL1, GRV2, RIC3, RIC4, ROP1, VPS45
